# discrete subaortic stenosis

Organism: Homo sapiens
Source: Rat Genome Database disease ontology annotations
Evidence codes: ISO sequence orthology

A type of constriction that is caused by the presence of a fibrous ring (discrete type) below the AORTIC VALVE, anywhere between the aortic valve and the MITRAL VALVE. It is characterized by restricted outflow from the LEFT VENTRICLE into the AORTA.

Genes annotated directly (1):
- FADS2 (fatty acid desaturase 2): treatment, ISO PMID:24284026

Identifier: DOID:5804
Synonyms: discrete subaortic stenoses
Parent terms: is a subvalvular aortic stenosis
